Relations of Homo sapiens CLEC1A in MSigDB transcription factor motif sets, through Pathway Commons

CLEC1A has its expression controlled by NR3C1; STAT4.